Organism: Homo sapiens
Source: miEAA, NPInter mature

microRNAs (52):
hsa-miR-106a-3p, hsa-miR-106b-3p, hsa-miR-1237-3p, hsa-miR-1271-5p, hsa-miR-1285-3p, hsa-miR-1299, hsa-miR-130a-3p, hsa-miR-130b-3p, hsa-miR-17-3p, hsa-miR-19a-3p, hsa-miR-19b-1-5p, hsa-miR-20a-3p, hsa-miR-20b-3p, hsa-miR-2110, hsa-miR-301a-3p, hsa-miR-301b-3p, hsa-miR-377-3p, hsa-miR-4271, hsa-miR-4287, hsa-miR-4295, hsa-miR-452-3p, hsa-miR-454-3p, hsa-miR-499a-3p, hsa-miR-519a-3p, hsa-miR-519b-3p,
hsa-miR-519c-3p, hsa-miR-519d-3p, hsa-miR-526b-3p, hsa-miR-548a-3p, hsa-miR-548a-5p, hsa-miR-548b-3p, hsa-miR-548c-3p, hsa-miR-548d-3p, hsa-miR-548e-3p, hsa-miR-548f-3p, hsa-miR-548h-5p, hsa-miR-548i, hsa-miR-548j-5p, hsa-miR-548n, hsa-miR-548w, hsa-miR-559, hsa-miR-570-3p, hsa-miR-612, hsa-miR-615-3p, hsa-miR-628-3p, hsa-miR-629-3p, hsa-miR-661, hsa-miR-875-3p, hsa-miR-877-3p, hsa-miR-890,
hsa-miR-93-3p, hsa-miR-96-3p

microRNA set: CCDC137
